# KLF1 (KLF transcription factor 1) (part 3 of 4)

Organism: Homo sapiens
Source: TFLink, small- and large-scale evidence

Targets, continued:
COX6B1, LSM10, SPG11, CYBA, EFCAB12, CADM1, METTL26, PPM1K, CCM2, MRPL19, PCGF2, OPRL1, NHERF2, NCDN, SEC14L4, ZMYND19, BBIP1, ARMC10, ZNF233, MAP2K3, PMAIP1, FOXF1, LHB, NPFF, BACE1,
POLR3F, AMER1, NREP, NARF, ZNF605, EXOSC4, LEPR, BPI, UQCRH, TMEM230, KIF1B, PRDM4, SASH3, CCDC175, USP54, AKIRIN2, SYNPO2, ARHGEF4, ERMN, G6PC3, RGS3, KIAA1958, FAR1, AURKB, EIF2AK4,
FLI1, E2F2, NBEAL1, ZNF776, LPGAT1, DCPH1, ZMYM2, NDUFB2, C19orf33, FUBP3, CCDC9B, MBP, COP1, FLII, TUBB4A, FAM161B, MAP7, KNOP1, EOLA1, SLC30A9, TIMCC, JPH3, TRABD2A, HOXA13, DLC1,
APOC2, PPAN, CAPN15, ZC4H2, TP53INP2, TRAV40, LRRC8D, NPPB, ARHGAP21, ANKEF1, PCCA, TMEM47, FAM110A, PTEN, CNNM4, RASL12, CNOT11, PTPN18, CC2D1B, MRPS31, ZNF143, CYSRT1, EDN2, COMMD9, CHCHD6,
YBEY, RFC4, TEX2, POLR3G, UBXN6, HOXA6, PSMC3, RCSD1, HSP90AB1, STK40, IPO8, NBL1, INSM1, PALM3, TSPYL4, PCGF6, CAD, LSP1, SLC38A3, EIF3A, ALOX12B, ATF1, UNC13A, DKK1, TRMT6,
VPS26C, SLC9A7, PARK7, EXOC3L1, NKAPD1, TRMT61B, CTSL, GSTCD, YARS1, CFAP20DC, PNISR, MYB, AKT3, MRPS14, OFD1, KCTD7, METTL4, AQP10, ITK, ZNF594, NKTR, RNF123, SDF2, BROX, ETNK2,
PABPN1, BIK, CPSF4, SEC13, PMS2, MYO3A, TMEM105, B3GALNT1, IGF2R, ZNF880, TMEM238, SLC50A1, BLOC1S5-TXNDC5, CERS6, SAV1, RNF182, SMC5, URI1, AUNIP, PDGFB, ACOX1, SLC35E4, GCK, NRM, ZNF417,
FDFT1, AGER, PPP1R12C, UBXN11, H2AX, HRH2, EIF4A3, SH2D2A, TNFRSF21, EXOSC3, WDR81, NMT2, PREX1, CIART, CNOT8, MTERF2, PAK6, DMAP1, GLUL, SNRPA, ENKD1, OGFR, CEP104, ATL2, MFAP3,
PANK2, SLC47A2, ZNF530, CPED1, TRIM38, FUT4, RABL2B, CHAC1, PLPP1, CCR10, DPYSL3, MUCL3, ERGIC3, TLE4, LZTR1, MIEN1, ERO1A, CSTF2T, POLD2, PARL, STAG2, ATG12, KLK11, SIRAL1, DLX3,
TMEM245, SGCE, MAFA, FBXO15, TMEM39A, HCST, GPR35, NALF1, FOXA2, MED30, MIOS, SSR4, THAP4, TTC31, GUK1, COL16A1, CXorf58, ZNF474, RPA1, ATP11B, SCYL1, RIF1, AKAP13, ODAD1, GABPB2,
HIBCH, SLC30A7, PROCR, STAT5B, PIAS3, DRG1, MARVELD3, CTNNA1, RAI1, ZNF787, C5orf15, PTH1R, OXLD1, WNT10B, CPQ, AARS1, RBAK, SMIM19, NOS3, SLC39A7, PPP2R3B, ZNF248, SLC26A2, FRS2, BCCIP,
ABHD14A-ACY1, GABBR2, ATP2A3, UTP25, SPRYD3, PITPNB, MGST1, ZKSCAN3, CD79B, RHOV, SNX9, UFD1, NOL4, SKA2, EML6, RTF2, EMC10, ZC3HC1, SNRPN, DENND4B, CHCT1, INKA2, CLIP1, FLNA, HOXD12,
CYB5R4, QRFPR, TBXAS1, PTRH1, TMEM115, PXN, COPS6, ZNF19, ATN1, ANKHD1, ZNF540, PHF3, LMAN2, CCNJ, GTSF1, STK38L, AGK, SPATA2L, GINS3, METTL21A, CBFA2T3, GPSM2, CDC45, CEP57, KCNJ5-AS1,
KLF4, HSF4, SOX12, METAP2, PDCL2, WDR41, LCMT2, VAV1, FAXC, RNF14, HIP1R, PCOLCE, ANKRD31, GCNT1, LSMEM1, ABCC10, CC2D1A, USP42, AP5M1, CMPK1, RAB6A, NGFR, RO60, LONRF3, DLG5,
DTYMK, NUDT7, SPTLC1, CFAP99, C6orf136, HMGB1, CIMAP1C, RBM26, HLA-DMA, ANO1, BEST1, DOC2B, FGFRL1, MAP3K1, PPM1A, NUDT22, ATAD3A, RELA, SLC38A4, TMEM140, ALDH5A1, PKD2, TMEM60, SCAND3, TRAPPC2B,
RPS15, DERPC, SLCO2B1, BAP18, DDX42, MMUT, WNT9A, PRKCQ, NDUFV3, CRTC3, DLEU1, RAB11FIP2, TMEM69, MYL6B, ST6GALNAC2, SNAP29, ZNF644, ODAD3, PDE7A, USP37, NUDT16, EIF4EBP2, NOL12, UGT1A5, SLC12A5,
PTRHD1, MCMBP, CYLD, LCN15, KXD1, RAB34, FNIP1, UGCG, ZNF484, TRIM66, PEX6, ANTXR1, KIAA0513, TMEM259, FOSL2, RNF169, CHEK1, BAG5, AIG1, GALNS, ETS2, HSF2, MICOS10-NBL1, RAB23, CHMP4A,
ZNF407, MISP3, INTS7, NACC1, ZGPAT, DPM3, PPM1E, DNA2, PDE4A, NARS1, ATP10D, FLVCR2, MCM4, LRP6, SLC27A1, EIF4E2, ADORA2A, MYO1D, PABIR1, IDH3A, TMEM14A, TIA1, BRCA1, PDZD11, FAM181B,
SEMA7A, ZBTB41, NUCB2, HMX3, NAALADL1, COX6B2, RFT1, REL, PCSK1N, C1orf52, MFAP3L, MAP6, MFSD6, SURF2, TNFAIP1, RAB11FIP3, ATP5PF, SMAD5, CDH2, NAV2, GVQW3, MRE11, TRIR, MRGPRX4, GLI3,
DAB2IP, TARBP2, CRIPAK, DNAJC25-GNG10, ADORA2B, PARD3B, CDNF, SFT2D1, BOC, C21orf91, DZIP3, LRRC58, RNF187, TNFRSF14, INPPL1, PFKFB4, ZNF700, NAA40, SELENOW, UTF1, TUBD1, SLC35B4, PLCG2, ZNF850, MSANTD3,
TIMM17B, TMEM44, MBTPS1, NEUROD2, KTN1, CASP8, LIPT1, PXK, ZNF507, LHFPL6, STKLD1, GPC1, UQCR10, SNED1, GTSE1, LRAT, MOB4, AIMP2, ZNF823, ANGEL1, C12orf42, DCUN1D3, SFRP4, TXLNA, RBIS,
MAP3K7CL, ARRDC4, BLVRA, CIMIP6, SPATA13, DDRGK1, PTMA, KCNQ1, CA2, ABHD10, UBASH3B, PKIB, C22orf46P, NIPAL1, SACK1F, CENPW, COL14A1, KRT19, RNF213, BTBD3, TMEM179B, MIA3, KANSL3, PELI3, AHSA1,
CCDC183, MPC2, PITX1, PIWIL4, B3GLCT, OR5B21, DUSP13B, KHK, NOTCH1, TUBG1, ZNF692, RSPH9, IGSF3, AP3M1, SASS6, DGKA, STXBP5, LIPA, DUSP4, GRIK4, DLG4, PRR14L, RBMS1, CFAP276, GPRIN1,
EIF1B, CBR3, AHNAK2, CRKL, OXNAD1, GRK6, CIB1, CDHR3, GLYR1, HSPA9, ZFAND4, S100A9, CCRL2, USP48, CAMKK1, PADI6, UBXN1, TUBB3, ZFR, AAGAB, PCSK9, RAB22A, PIK3C2A, NECTIN1, HRCT1,
TMEM185B, CADM4, ANGPT1, PEX11G, CABCOCO1, AP3M2, CIBAR2, CHAT, KIF21A, SESN1, ETF1, SSH3, ROMO1, CDKN2A, RAB40B, TRIM58, CNR2, CIT, KIT, RUFY3, EPB41L2, CD300LG, CCDC71L, PDIA6, DRD2,
SEPTIN4, TRPT1, KPNA5, TNK2, PIBF1, LAT2, HEBP2, MFN1, HIF1A, ZNF706, ARSJ, DIS3L, GSTM1, MADD, MMRN2, EPM2AIP1, RNASEH2B, SLC25A39, S100A16, POU2F1, PRPF39, NSDHL, CASC3, C20orf96, RRBP1,
IL18R1, ARVCF, KRT10-AS1, SPINT2, NSMCE4A, CNTN2, ISL2, RDH13, ZDHHC20, DUSP18, KANK1, SYNPO, PKLR, ZDHHC8, ABHD1, CYCS, TYMP, KLHDC10, C10orf53, KNL1, PABPC4, C3orf38, ARHGAP4, FHIP2B, TCF23,
GNAI3, FAM162A, DEXI, PPM1N, ZNF641, TMEM131L, TCOF1, UNC13D, QSOX1, VTN, RTEL1-TNFRSF6B, REV3L, COA7, ORAI1, GDPD5, TTC5, SLC25A10, RAD23A, USO1, TAF15, CIDEB, SNAP91, NCAPH2, EXOC6, RPL13,
HNRNPC, LRRC20, RILP, KIF3A, PROC, RGS19, RAB14, TMEM18, RAB11FIP5, FAM50A, SPTSSA, DPY19L4, FIBCD1, ZNF101, FAM217B, TNPO2, UGGT2, UPF2, ADAMTS12, ABCB4, TMSB15A, SEMA6C, NOL6, BSCL2, RTN2,
CHCHD10, PI4KA, TAF9, RPL36A-HNRNPH2, PCYOX1, ERVK3-1, RHBDD2, RIIAD1, COG8, EPB41, ATIC, GJC1, SPATA1, SV2B, THSD8, YIPF4, CEP164, AFMID, KDM1B, HMGCLL1, TOMM20, SPTY2D1, ANTXRL, PER2, MIER2,
TOX2, TMEM74, PCLO, TARS1, CA5B, ARMC5, CENPF, PUS1, NCEH1, CTSA, EBPL, RNF11, COLEC11, GSTM2, KDM3B, GNE, ZNF765, SULT2B1, METRN, PFN2, ALKBH4, HSCB, PLAAT1, DNAJC22, LYL1,
PLOD3, DENR, CD58, COQ5, SYCP2L, CNOT6L, FBXO48, BTBD1, DPF1, PSTPIP2, C14orf132, NT5DC1, SYT3, ORC3, FIS1, NPM3, SLC46A3, IGDCC4, SDHAF2, FXYD5, FN3K, CD151, CAPS, SMIM29, CLTC,
CMSS1, FRAS1, AGBL3, FAM156A, RASSF1, TRMT13, PIGZ, HPS1, MMS22L, NBEAL2, DNAL4, ZNF414, KANSL1, LSM7, TMEM63C, CEMP1, MED19, GGA1, CBLL1, RPS25, MAP3K2, ZFP41, TNFRSF11A, MAPK8IP3, TRMT1L,
PIP4K2B, CCDC146, MPHOSPH6, SYF2, MAP4K4, TMOD3, SMG9, RPS27, ACAP1, IRX5, UQCRC2, PIGO, C8orf58, SHC2, PRXL2B, FZD1, RB1, LCMT1, LEKR1, ADA, REEP5, CDCA7, AP2S1, PURB, NABP2,
MRPL41, POC1B, GPC2, PCGF3, TEX30, G2E3, DAPK3, KLF2, FARS2, P2RX1, P2RX4, VAMP3, ARHGEF1, MAF1, CDC6, DIABLO, TCF12, TRAPPC11, GTF2IRD1, TIGD1, PRMT5, WDR4, ANKRD39, RGS12, H2AC20,
SH3GL2, TMEM91, ZNF397, SLC35F6, XRCC3, TMC6, NR3C1, AEN, ZMYM6, CLHC1, CRMP1, RESF1, SEC23A, GTF2E1, LTV1, SSH2, MAN2A1, MDM2, FURIN, SNX27, LAMA4, EOLA2, PKM, PNPLA2, BNIP2,
TAB1, ESRRA, R3HCC1L, DHRS3, GLG1, ABI1, WNT7B, ICA1, CASKIN2, TBC1D25, CEACAM5, FAM149B1, CLPX, PDCD6IP, WTAP, RCC1, UTP15, MARCHF10, EFNB3, RPS15A, EHD3, RNASE7, WDR11, PIM2, NFKBIL1,
PRSS8, EEF1D, PHF2, GPS2, SWI5, MOB1A, SPMAP2L, CFAP43, PRDX3, PAK1, EDA, PPP2R5C, COIL, INPP5K, SYNGR3, DOP1A, NABP1, ZNF211, SDHA, HOXB9, MLH1, GFRA3, ZNF721, MSLN, SAXO1,
PHLDB1, PTGR3, TFE3, SYCE1L, RFLNA, RBM28, SLC7A9, MINDY3, RGS9, ALKBH2, BABAM2, FAM219B, C1orf56, OXSR1, LIN7B, APEX2, SCRN2, ATP7A, ESPN, PGM5, CPLANE1, PGAM5, IPPK, PSMD2, SRBD1,
JHY, PPP4R3A, SNX5, TFCP2, LRRC37B, H2BC4, ENTPD4, OTUD3, BUD13, MAMSTR, E2F1, FXR2, ELAVL1, TTYH2, RNF145, ARHGEF17, CNBD2, AP2M1, SNTB1, MRPS18B, ZDHHC16, KBTBD6, BMP6, EVL, PSMD9,
FAM43A, EIF4E1B, ANKIB1, SOX6, NUDT18, RPF2, IGFBP7, TBC1D17, ARMH1, DPH3, CUL9, COLEC12, DCP1A, SET, RBM42, RADX, CTCF, NAALAD2, PHAX, EPHB4, UEVLD, MBOAT7, CCNE1, BMPER, IFRD1,
CAPN9, RIPOR3, TSC1, RPL9, ADAMTS2, CHPF, TGIF2, PLAC8, TMEM65, PSCA, CKS2, CFAP73, TLCD1, CBR4, ZNF624, POT1, ZRANB3, NGLY1, PC, KICS2, PATL1, NOLC1, PDE1B, KCTD21, ZFP69,
ZNF490, CYB561A3, ERGIC1, PIK3CA, ARNT, FAM174A, DACT3, CPNE7, COQ10B, UGGT1, PLPP6, NBPF11, LMLN, GET4, XPO5, TMEM11, USF2, HSPB6, UNC50, SLC41A3, SH2D4B, GPR176, EPOP, PRKCH, JKAMP,
UNC13B, ICAM1, E2F5, DISP2, RBM48, HBP1, SMTN, PCYT2, WIPF2, DDX19B, DDX27, CES2, FSTL3, TAF4, DIPK2A, ALG11, SLC60A1, SEC22C, DFFB, SNRPB2, NFE2L3, RPL10, WWOX, ZBTB16, PPP1R15B,
DDX51, GLB1L3, AHNAK, PHF20, CASZ1, MCM6, COL7A1, BIN3, ZNF652, AHCYL1, CLDN3, PLPP5, RALBP1, NFKBID, ZFAT, NBPF12, LZTS3, CLIP4, ZNRD2, SHPRH, CCL28, ZFPM2, KIF20B, WASF1, BBOF1,
FAM131A, POLL, JADE2, LARP4, TMSB15B, C6orf62, VAMP1, UMPS, GPN1, ZNF160, TRA2B, ZMYND12, SLC1A1, VHL, DTWD2, PAFAH1B2, DCLK1, RAI14, RFX1, PRDM10, ADI1, MEST, NFRKB, SLCO2A1, SLC18B1,
HIRA, DDX19A, C4orf36, ZSCAN5A, THRA, DPM2, TGM2, WDR7, URB1, ULK3, CDC42EP5, TDRD3, RSL24D1, TNFRSF18, UMAD1, ZBTB7A, SRA1, SF3B4, PLIN5, PANK4, WARS1, MRPS26, MYL11, CDK19, TP73,
MACROD2, RDM1, CBX2, RBM6, THOP1, TROAP, SEC61G, SLC25A6, ASAP2, CNOT12, RELCH, MRPL1, NOD2, NSMAF, XRCC2, HASPIN, GNB2, TAMALIN, SYT2, CLIP2, INPP5B, TBC1D10B, GYPA, GDF9, RHCE,
RNF4, HROB, ZBTB8A, TTC39B, ARHGEF37, FPGS, SPATA33, ZNF324, INSIG1, FERRY3, GOLT1A, PLEKHB1, MARK4, ICMT, B3GALT6, CSNK1D, RLIM, TTC17, SNX10, MCC, RHBDF1, BRPF3, CHDH, SERPINB8, UPF1,
DHCR24, BLOC1S1, MITF, TADA3, GRAMD4, TM2D2, ATF2, GTPBP10, PDSS2, VIPAS39, OLA1, ARID5A, ZNF84, DAZAP1, IRAK3, MT1X, SNAPC1, TRIQK, POU5F1, KANTR, NOL10, RBM12B, TESC, HMMR, CHTOP,
SCYL2, KMT2A, PHIP, PLEKHF2, UGDH, KIAA1217, TSKU, EEPD1, OR51D1, CCDC88A, GPN2, PRSS50, KCTD14, ARHGEF7, BST2, ANXA11, CARNS1, BTG1, KRIT1, CUTA, BRD3OS, MRPL48, CENPQ, GAK, MOSPD3,
HSPA1A, POLR1A, ZBTB49, WDR48, CACTIN, CYBC1, ATG4B, MCRS1, PYROXD1, DNAJB5, ACOX3, ZNF574, SHKBP1, CD8A, TMEM253, ATF3, TEDC2, IFFO1, LGALS8, ELOB, CTNND2, SLC36A4, ATP1A1, KBTBD4, STARD3,
ATP2C2, CCAR2, PPARGC1B, PIH1D1, MOK, ASF1A, MNX1, MRNIP, HDHD3, ANKRD16, VPS36, CDKN1C, ZNF433, LPCAT1, MMD, LBHD1, HSPE1, TSPO, RWDD1, PRDM16, SLC25A46, NIPBL, NOL4L, MSANTD2, TEP1,
EML2, RUVBL1, KPNA2, PEX11B, DNAJC18, MIX23, TMEM14C, ARF4, GCSH, TOR1A, ST3GAL3, SNTB2, LRPPRC, ZNF707, FDXR, EXOG, MBD1, BAK1, ALDH4A1, L3MBTL1, ERMAP, RPL10A, ITGAV, RANBP2, NKX2-8,
SLITRK5, USP13, PPP2R1A, RAC1, SNAPIN, KCNA3, C17orf107, SMTNL2, FAM177A1, B3GALNT2, FANCE, NDUFB9, ZNF800, TXNDC17, TMED9, RMND5B, THOC6, TRAM2, EFEMP2, GGH, PSMB10, PPARD, NRCAM, PRELID2, RANBP1,
DCAF4, SNX15, PFDN2, LARP4B, MRPL44, GFOD2, CEP135, USP40, GMFG, PPIA, MYOCD, CCDC157, EFNA4, SLC25A30, NIPAL4, PLK1, EXOSC6, STK16, NR4A3, LCORL, NMT1, TRNAU1AP, MPPE1, EPDR1, SPMIP8,
RBM22, HCFC1R1, MAP1LC3B, C1orf35, IGF1R, GATB, CRB2, CCDC106, CIMAP3, EPC2, TOR2A, DPYSL4, UBR5, PLXDC1, KIF2C, RPL19, PLA2G4B, MCAM, KIZ, PTPRB, ENDOD1, FGF17, SEC14L1, THNSL2, KYAT1,
YAF2, ZNF302, FAM78B, BRD3, POLR1F, HOXC5, GLUD1, PGBD4, ANKRD13C-DT, GTPBP3, FBXO22, ATP5F1B, MAPDA, CALU, USP15, TACR1, KIF13A, ZMAT1, RIPK2, NFKBIZ, FBRSL1, WIZ, STX18, TMLHE, GLO1,
FBXW7, PSMG1, ACYP2, RAD51AP1, C8orf82, KIAA1671, PAK4, SDCCAG8, ITGA2, CALY, MTMR12, NANOS1, NOP2, BAX, S1PR5, PPARA, CIB2, SNRPG, DEF6, GPC5, CHEK2, PLA2G2A, CENPH, DLGAP5, GPI,
ATXN7L3, TMUB1, ITGAX, DNAJC5B, MESD, ZNF772, RIBC1, DHX33, CTDSP1, MFSD2B, CCDC127, ANAPC2, PSMD10, PPM1D, MRS2, RELB, TZMP1, PTDSS1, S100A5, UBE2C, SYCE3, NPPC, H2BC15, CXCR6, SZRD1,
ADK, LTBR, RBBP6, C1QL1, CSAD, CMPK2, ACTR1A, EDEM3, NETO2, DRC3, PSMC4, PSORS1C1, DRC10, TPD52, HSPB9, ZNF837, TBC1D14, WNK4, EEA1, TOMM40L, BCL9, ADD1, LARS1, EIF3H, CHST12,
KLF10, GSDMA, ATP5ME, HYAL2, TEF, MAU2, SPRYD7, IRF6, RAB18, MCRIP2, SLC25A16, UBE2H, EGR2, EXT1, FIGNL1, CFAP418, NADK2, NRDC, HDHD2, ZNF382, MAGEF1, TRAM1, RAD18, TNNT1, GTF3C1,
EPB41L3, CDC23, PCTP, THOC2, HSD11B1L, NLRP6, PDZD9, CACFD1, NCOA3, CYFIP1, ACADVL, ING2, TSPAN3, FAM241A, RASSF3, APLF, SMIM12, HERC6, BLCAP, GUSB, CLIC5, INTS9, DUSP22, OVCA2, TMPRSS2,
C6orf141, ANKRD28, CHCHD2, PAPSS2, MRPL15, ABITRAM, MRPS2, UBE2V2, HDGFL2, SEMA4B, RIMS4, ARFIP2, FRMD5, DHDH, CHRDL1, COX16, EIF3B, GRB2, ZNF678, LRCH4, DHX40, RPLP1, AGTPBP1, PEG10, MRTFB,
TMEM182, VCP, RNF168, CCT5, MORC2, SERPINI1, SPCS2, PDK2, SCD, RBM17, CCDC68, CCDC134, ZBTB45, PCNX4, CCDC91, ZNF582, LZTS2, ITGAL, ITCH, STARD4, KDM5A, ZDHHC1, MRPL43, HEATR5A, FOXO6,
HSD3B7, NIFK, FCER1G, CACHD1, FBXO28, HNRNPH2, BOD1, BMP1, BCAR3, CHCHD1, RABGAP1, ZNF609, MAPK1, ABCA7, PANK3, UBR4, TSLP, SYN3, CANT1, CDH22, NIPSNAP1, MGARP, TTI2, MIB1, TMEM165,
PRXL2A, EML3, HRK, CGN, ANKAR, LRRC56, MED31, ANKHD1-EIF4EBP3, ARTN, IQANK1, IGFLR1, PNMT, CNOT6, SEC22B, NIF3L1, DNAAF10, PBRM1, COMMD3-BMI1, PNMA2, CATSPERZ, MIMS1, IRAK1BP1, MBNL1, VAV2, YIF1B,
SMARCC1, POMT1, MTNAP1, MRGBP, HNRNPA1, IPO7, GOLGA1, MRPS24, FAAP20, HEY1, FAM193B, SMC4, MAPKBP1, ZNF432, TWNK, NECTIN2, TRAJ57, NEIL3, EPB42, SIAE, P4HA2, RGS5, CTIF, SACS, RRP9,
PIDD1, PDP2, THEM4, BDKRB2, HMBOX1, CCDC167, RING1, NQO2, FN3KRP, FBXO5, ZNF263, TINCR, MEGF9, PGF, CEP170, PTPN23, SEMA4C, ATXN7L2, MATCAP2, G3BP1, BCKDHB, WASHC2C, MMP15, AZIN1, ZNF202,
DHX16, NMRK1, ADAMTSL4, BBS1, ORMDL1, CSGALNACT1, USB1, GADD45G, MEGF6, CCNA2, TMEM267, KLHL2, HAUS1, SHCBP1, DHX58, GNB4, EREG, H1-0, LRRC14, FAM8A1, ACVR1B, THOC7, SAMM50, TPGS1, NBR1,
ZXDC, SIDT2, ATP6V1B2, LENG8, TCAF1, SH3BP2, DNAJB12, OPN3, CERT1, MAEL, TOR1AIP2, FTSJ1, CCNT1, CNTRL, RRAGD, LRRTM3, MAK16, KIF27, SLC2A3, ETFDH, DNAJC2, STK26, CEP43, PTGER1, SGMS1,
TUFT1, BBLN, SCCPDH, TXNDC12, NOXO1, DNAJB14, KLK1, SGSM3, HSPA4, EXOSC2, LHX3, TSHZ3, NCOR2, TDRD10, STARD9, MCL1, RBM47, MCUR1, CREBBP, STARD5, TXNIP, SEPTIN5, SAYSD1, ODR4, RPS28,
CEP350, MYO19, EFCAB14, GNB5, AKAP3, HPCA, KHDC1, MARK3, S100A14, ALDH2, FNDC11, PDXDC1, PGBD1, ZNF589, CNNM2, LHPP, FKBP7, RABIF, REC8, FOXD3, FPGT, NSA2, DDAH2, ALG8, RAB27B,
KRT8, FAM25A, EIF2S3, TXN, ANLN, AUP1, NDST3, SACK1E, LRRIQ3, MANF, NLN, TMEM232, LYN, HJV, FSTL1, MARCHF6, IDNK, DENND2A, SHLD1, HBM, TTYH3, BAZ2A, ZNF20, SYNC, CYP1A1,
CORO1C, MOB3C, KCNQ2, FAM86B1, KIF18B, VWDE, DDX46, CEACAM7, TMSB4X, MED9, KLHL7, OPA3, ARHGAP19, LPAR3, PIGW, IL13RA1, DGCR8, ST6GAL1, OLFM1, PLEKHA7, PTPN14, ZNF30, SCRN3, UPP2, SELENOM,
ARF6, TTC22, ANG, CHD4, PUS10, EIF5A2, RAB43, CEP63, SOD2, PLOD1, RNF2, KLF6, GGT1, ARL6IP6, DHRS13, SLC33A2, DMXL2, PPP4C, CEP95, PPFIBP2, KPNA4, C9orf43, COG2, ARSI, ZNF524,
SLCO5A1, UCHL5, ZNG1E, C5orf24, TADA1, CLTB, ZNF584, TM6SF1, CLCNKB, CDCA5, FAM117A, TUT7, NOPCHAP1, TXNRD1, HSD17B8, GNPTAB, SMC1A, CRBN, WDR18, ZNF784, ADGRG1, IGFBP6, TMEM132B, VARS2, KDM6B,
PCNX1, NELFE, SLC15A4, POLD1, FANCB, CDK6, CHRNA2, MED17, FAH, TRIM52, ADGRL1, PRPS1, CCNK, PPIB, RHPN2, PLLP, CFAP251, EEIG2, ITGA7, VPS13B, FBXO7, CIRBP, TMEM201, EIF2B5, TIMM8B,
ANKDD1B, RPP25, HNRNPLL, NXPH3, UBB, CAGE1, ADGRB1, SYS1, GPR3, ELANE, VWA7, PIGV, MDFIC, STEAP3, MYD88, MYH9, C1QL2, CLYBL, SNAPC5, FAM32A, BAG2, RCL1, SIAH2, CFDP1, CNNM3,
YRDC, GAB1, ST6GALNAC1, TSSK6, YWHAH, HAL, LRRK2, TTC1, CD55, EGLN2, NCAM2, UBE2A, ZNF331, KCNH1, RAB10, TUT1, LARP1, NTRK1, ARHGAP33, NKD2, SLC22A5, OTUD1, OST4, CGB7, INO80B-WBP1,
TONSL, ACADS, UNC93B1, ZDHHC4, STIMATE, ECHDC1, PPP2R5E, UBE2J1, YBX2, PPID, TTLL13, TMED10, ZNF284, NOC4L, CT62, SH2B1, SOS2, PTTG1, RBM33, PDIK1L, PLEKHA8, OGDHL, HUWE1, AMOT, FGF13,
PSMA6, RTN3, HECTD1, TAF5L, SRD5A3, ADNP, GHITM, YDJC, SCML2, RUBCN, C8orf88, BZW2, NRF1, MAP3K13, NEDD1, TMEM101, MFAP4, MFSD12, CNIH2, ZNF587B, TRIP4, KRCC1, RAB7A, CBX4, HMGA1,
RSPH6A, CHP2, RPL27A, LRFN4, XKR9, ADCY3, ZNF155, SLC41A2, RFC3, COX19, B4GALT1, HSPA8, CSTA, AGO3, ZNF467, PJA2, SFI1, ZNF292, TPD52L2, EXO1, LIN37, ZNF18, TCF3, MANEAL, MYBBP1A,
COPB1, PCIF1, ARHGEF2, NOD1, UBE2F, CUL4A, TMEM33, MIB2, CDK5R1, ZBTB42, SLC2A4, YPEL4, RADIL, NAB2, CCDC78, KATNIP, FMO4, APLP1, HEXD, ME2, RBBP4, CYP26B1, THBS3, TMPRSS9, ATP5PB,
FOXK1, SLC25A32, HES6, USP1, PCGF5, RASA4, TTI1, RASSF6, TSPO2, TMEM163, PSAT1, ELOVL1, IRGQ, TRAK2, CAMK1D, TPSG1, ZKSCAN5, VWA5A, SACK1G, PIP5K1B, TSHZ2, WDR24, GFI1, MGAT4B, CHKB-CPT1B,
RUNDC1, LHX6, MCM8, WASL, STRAP, PLAAT4, TSPAN10, CIAO2B, LPIN1, TIMP1, DUSP7, PFAS, RALGAPA2, SVIL, PCMTD1, IPO13, BCL2L11, ASIC1, CCDC137, DTNA, LIMK1, MIPEP, MGMT, CYFIP2, NRBF2,
SLC25A48, AKR1D1, CRYM, CR2, KLK8, NAE1, EPM2A, CIMIP5, GPN3, THSD4, IGHMBP2, ATG10, POLE3, MRPL34, EXOSC1, DMRT3, ARMC6, MYOM3, VIRMA, NAPG, LIMD2, CORIN, ZNF558, MRM3, CNDP2,
MRPS25, CIAPIN1, GPR21, UAP1L1, RHOB, SEL1L2, SQSTM1, HACL1, LYAR, FAM131B, MSTO1, RGS2, EIF3G, SDR42E1, RPEL1, FBLN1, ARID1B, MYCBP, PDXP, GBX2, RGMB, FRAT2, LYPLA2, GNA15, AVL9,
ALG10B, MRPL45, CCDC14, PPP3R1, MUTYH, TMEM203, DGKQ, POLK, GATD1, MADCAM1, TSPAN33, CUEDC2, H2BC26, RPE, ZSWIM3, ZSCAN2, PTPRU, FAM187A, ENGASE, MATK, ACBD6, C6orf52, CD22, BNIP1, SLC29A3,
HK2, RASAL1, CHFR, NEMP2, ZNF771, POLDIP2, NDUFB7, SPRR2A, EEFSEC, GYPC, PAFAH1B1, AAMP, OAS3, TRMT9B, DYNC2I1, SLC6A16, ARHGAP27, LIMCH1, KDELR2, ADM5, VPS25, LMBR1L, NR3C2, TRIM9, BRD8,
PDP1, TPST2, IRF2BP1, IDI1, CTSZ, EID1, SPRY1, ITFG2, ANKRD42, RNF7, COA4, MYOM1, OAZ1, KAZALD1, KCTD11, CORO7, CKAP2, CPNE1, ATRAID, METTL25B, ITGAE, CSNK1G3, SLC35E3, ZNF587, LIG3,
MDH1, ATP6V1E1, GLCCI1, SMARCC2, SH2D3A, C3orf62, HDAC5, DUSP15, PRSS27, KCNH8, IL2RB, RPS14, SLC3A2, STAT4, QDPR, VSTM2L, PHF23, PLAG1, TNFRSF25, RIMOC1, NR1H2, CACNA2D3, PTPN9, ZNF697, PIGQ,
TMEM51, POFUT2, ATRN, SLC7A2, RAB1A, ARL3, ANKMY1, COX5A, RALB, SYNDIG1L, PRMT7, TRIM35, LOC730098, ATL3, VWA3B, NHLRC3, LONP2, CRYBG1, TRIO, NET1, MAPK10, SP7, CHAMP1, UBA5, GALNT14,
SF3B1, NFYA, HS3ST5, MCM3AP, ZFPM1, SAMD10, MAPK11, CARMIL3, SMYD2, HOMER1, LRP5L, VASP, NECAB3, NRIP1, ZNF593, HAPSTR1, IRAK4, PSMD6, FADS3, SLC25A19, SYNM, NUP42, MMP11, NUP54, FAHD2B,
SP6, SGCA, MGME1, NUP50, RNASEH1, QKI, WDR91, SCARF2, IARS1, FOXO3, ANAPC13, TIMM22, DPM1, TRAF6, PGAM1, RND2, HOOK3, ANAPC15, WHAMM, VPS28, HERC3, PEX7, MOCS3, PLXNB2, MAFG,
MAP3K12, GGT6, RGL4, BLOC1S2, UQCC4, GIT2, GPBP1, KCNMB4, PPIH, ZNF3, TMEM147, TNS1, RAMP1, MSI2, NDST2, SULF2, LACC1, C19orf85, TMEM120B, LTAP1, DVL2, PITX3, CST3, PCBP3, C1orf74,
PPM1H, IFT88, XRCC1, AHSP, WDR74, ZC3H18, RNF152, TMEM126B, TENT4A, EIF3E, HAX1, CNOT10, COL6A1, RPS24, RRAD, U2AF1, CMTM3, ZFYVE28, DHX36, LGALS3BP, ATG7, RPGR, NOM1, FGF1, ZNF333,
PTK6, LIPT2, SEMA3C, UGT8, RANBP3, KLF8, GBF1, IGLV1-51, DORIP1, NASP, ZNF664, CDK9, SCARA5, ERC1, NELFCD, CUL1, SRSF11, PTAR1, SLC7A5, CDC73, ABCC4, PCED1A, ACADM, EIF3K, RIOK3,
TRIB2, ZNF283, PTPRCAP, ALDH1L1, SMIM7, LGALS7, SLFN11, ABHD14B, PTCH1, NIM1K, TCF7, BTBD2, ZNF57, CHMP7, NRG1, STRIP2, TRMT44, TMEM220, EMC8, PPP1R10, CSRNP1, FOXL1, ZNF774, SEMA4G, FBXL12,
DMTN, TFAP2C, PLBD2, RABAC1, TCAIM, RAB2A, AHCYL2, HSPH1, SPRYD4, PHGDH, TRAPPC6B, NRAS, KDM1A, MYC, ROBO3, HLX, HERC1, SNAPC2, HES1, COX11, GGACT, NCBP2AS2, JCAD, ACTL6A, CDKN2C,
TICRR, ST3GAL2, TPCN2, BTK, POLR3GL, TTC34, NAT9, NIP7, CHST8, ELAC2, KLHDC2, C1orf21, NME2, ZNF165, PTGS1, MAPK6, PTGES3, NDOR1, SHMT1, FAM117B, SRRT, AXIN1, TXNRD2, ACSL4, STAM,
ASB13, JMJD8, GLRX5, NAPEPLD, CHMP6, FAM174C, ZCWPW1, DTX3L, HNRNPM, ORAI3, TPK1, PRRX2, PDE11A, SLX4IP, STAC2, KIF1A, DDX41, KL, NUFIP2, ASB7, ERICH1, UXS1, VPS37C, MRPS33, FBXL14,
JMJD1C, SNX30, CSNK1A1, ZFYVE16, SLC43A1, RAB39B, BRD9, PROSER2, SFT2D2, PDZD8, HPF1, ZNF639, HOMER2, KCTD16, POLR3K, JUNB, ORC4, TULP2, MRFAP1L1, GPHRA, SUCLG2, EFHC1, SNX14, USP27X, KLRG1,
AJAP1, CD81, R3HDM2, CCDC25, FAM114A2, SFXN4, MEA1, IFI35, MSANTD4, DHX57, CLK1, NOP10, PSD2, SYCP2, MNAT1, TMEM170B, TIFA, SPRY2, SERPINB6, BLOC1S5, TAL1, TRIM29, MPI, TMEM70, PPP1R26,
WDFY2, RPL37A, ZNG1C, ANKMY2, CD46, C1QTNF1, PPM1J, LCA5L, KBTBD8, FAM227B, MKKS, JSRP1, FBXL5, TBC1D1, IQCN, MTOR, PSMC6, CHAD, SOCS3, KIF18A, MMADHC, SPOP, ABHD2, NPTN, ALG3,
TGFBR2, WBP2NL, MARCHF9, CNKSR3, FBXO21, METTL2A, POLR1B, SNRNP70, PPL, SLC9A8, PGAP1, ZFP36L2, SLC35G6, ZNF268, ATM, LRRC8E, MORN4, CAP2, FARSB, AFDN, TRMO, DYRK1B, VAPA, THUMPD3, WBP1,
ALPP, TLCD2, MTUS1, HTD2, APC2, KCNK13, LINC03040, CACNG5, ME1, EFCAB6, ZNF628, GATA2, STOX1, SDSL, IGSF9, H2AZ2, TRIM36, ACOT11, ZDHHC23, SNX13, CRPPA, IFT52, CPLANE2, ZNF350, ACIN1,
NAA16, OSGEPL1, ZNF703, VANGL1, GOLGA5, ANKRD12, NOL9, SWT1, SLC37A3, SH3D19, ARRDC2, ZBTB24, WDR31, QTRT1, SYS1-DBNDD2, USHBP1, STOML1, SPIRE2, DTNBP1, COX15, ZNF669, MIGA1, ZNF140, CCT6B, HILPDA,
ADGRE5, ZNRF2, CDV3, LYSET, SLC12A9, ESCO1, USP20, PRPF40B, RAD51, RAD17, TMEM59, TRIM61, ZNF277, SEC24C, PPP1R12A, LPIN3, MSRB1, SPRED3, SLC25A33, NSMCE3, RPL22, PLD1, PDGFC, CLASRP, CSTB,
C8orf44, ADAMTS18, DCK, ARHGAP42, KCTD10, SATB2, PARD6B, SLC25A27, JRKL, FDX2, SF3B2, AKAP8, F8, NBPF19, THUMPD1, TESK1, PPP3CC, NIT2, SRRM5, STAM2, ANKRD35, TRA2A, TSC22D2, UBE2I, GRN,
KLC3, PDHA1, TECPR2, DDX47, SETD4, ZNF511-PRAP1, NSMCE2, DALRD3, LHFPL5, RAP1GDS1, ZNF316, MTRF1, FNBP1, MKNK1, YY1AP1, FBXL20, BPTF, P2RX6, CORO1A, UGP2, STYX, SRCIN1, R3HCC1, NR4A2, MYL12A,
SLC67A1-AS, TRIAP1, NDST1, APPL1, C5orf47, EIF4H, AK5, CLTCL1, ADAM10, MINDY4, FAM25C, SUSD6, SSBP4, TAF11, MALT1, PLEKHG5, USP25, PLS1, NPR1, NFATC2, DHCR7, SCAND1, ZNF223, MVB12A, SPIN1,
WWP1, DCAF5, PIP4K2C, PDE6D, GPC4, SPRY4, TRAV10, MYH14, KDM4A, AP2A2, SLF1, C3orf80, PHF19, NLRX1, ARHGEF28, HDIP1, OCA2, MAT2B, DUSP10, TMEM35B, BDP1, SRP9, NYNRIN, CELF2, NCOA5,
SKI, MYBL2, FJX1, NHLRC2, CCDC82, GDF1, DCLK3, PHLPP1, BOP1, PPIL3, MYH11, SLC44A2, TMCC3, TRIM67, WDR45B, TRIM33, RANGRF, RHOBTB1, MICAL3, MEF2B, EPN1, CENPT, AQP4, ENTPD7, CFL1,
SULF1, MOSMO, CASP3, YKT6, MMP24OS, ING5, CDC25B, DUSP23, IL34, PHRF1, MBD4, MAIP1, SLC35A1, SBK2, CENPN, BAG3, CCKBR, DAGLB, DHRS4, C11orf91, SRFBP1, BANP, ST13, PCSK7, ST8SIA1
